Organism: Bos taurus
Source: Gene Ontology annotations
Aspect: molecular function
Evidence codes: IEA electronic annotation

Genes annotated directly (1):
- GHRHR: enables, IEA

GO term: growth hormone-releasing hormone receptor activity
Combining with growth hormone-releasing hormone to initiate a change in cell activity.
Identifier: GO:0016520
Parent terms: is a G protein-coupled receptor activity
